# Human betaherpesvirus 5 uracil-DNA glycosylase (gene: UL114)

Organism: Homo sapiens
Source: Enrichr library Virus-Host PPI P-HIPSTer 2020
Set type: human proteins that interact, or are predicted to interact, with a virus or viral protein
Resource: http://phipster.org/

Genes (25):
STAT3, PSMD4, YWHAG, YWHAE, HNRNPK, UNG, RPS20, NPM1, SRC, PTS, BAG3, YWHAZ, YWHAB, RAD23B, SFN, YWHAH, SUMO2, GLYATL2, STAT1, RPS2, YWHAQ, ELAVL1, GRB2, FN1, RAB27B
